# ccar1

Organism: Homo sapiens
Source: Harmonizome dataset GeneRIF Biological Term Annotations
Set type: biological term
Association: gene-biological term associations from literature-supported statements describing functions of genes
Measurement: association by literature curation

cell division cycle and apoptosis regulator 1.  (NCBI Entrez Gene Database, 55749)

Genes (7):
AKAP9, THAP1, NOTCH3, CTNNB1, PAWR, CCAR1, NEUROG3
